Organism: Homo sapiens
Source: miEAA, miRTarBase mature

microRNAs (142):
hsa-miR-1224-5p hsa-miR-1228-3p hsa-miR-1236-5p hsa-miR-1249-5p hsa-miR-1253 hsa-miR-1272 hsa-miR-1275 hsa-miR-1322 hsa-miR-138-5p hsa-miR-140-3p hsa-miR-147a hsa-miR-15a-5p hsa-miR-15b-5p hsa-miR-16-5p hsa-miR-185-5p hsa-miR-188-3p hsa-miR-1914-3p hsa-miR-195-5p hsa-miR-199a-3p hsa-miR-199b-3p hsa-miR-2110 hsa-miR-2114-5p hsa-miR-214-3p hsa-miR-216a-5p hsa-miR-218-2-3p
hsa-miR-218-5p hsa-miR-219a-5p hsa-miR-3065-3p hsa-miR-3121-3p hsa-miR-3129-5p hsa-miR-3144-5p hsa-miR-3150b-3p hsa-miR-3153 hsa-miR-3165 hsa-miR-3174 hsa-miR-3179 hsa-miR-3191-3p hsa-miR-3202 hsa-miR-329-3p hsa-miR-34a-3p hsa-miR-3617-3p hsa-miR-3619-5p hsa-miR-362-3p hsa-miR-3675-5p hsa-miR-3915 hsa-miR-424-5p hsa-miR-4257 hsa-miR-4271 hsa-miR-4274 hsa-miR-4291
hsa-miR-4306 hsa-miR-4330 hsa-miR-4433a-5p hsa-miR-4438 hsa-miR-4445-5p hsa-miR-4447 hsa-miR-4456 hsa-miR-4472 hsa-miR-4510 hsa-miR-4519 hsa-miR-4525 hsa-miR-4533 hsa-miR-4644 hsa-miR-4652-5p hsa-miR-4665-5p hsa-miR-4688 hsa-miR-4689 hsa-miR-4693-3p hsa-miR-4711-3p hsa-miR-4723-5p hsa-miR-4725-3p hsa-miR-4761-5p hsa-miR-4765 hsa-miR-4779 hsa-miR-4782-3p
hsa-miR-4784 hsa-miR-496 hsa-miR-497-5p hsa-miR-5010-5p hsa-miR-508-3p hsa-miR-5087 hsa-miR-511-5p hsa-miR-5192 hsa-miR-5194 hsa-miR-548ac hsa-miR-548bb-3p hsa-miR-548d-3p hsa-miR-548e-5p hsa-miR-548h-3p hsa-miR-548m hsa-miR-548z hsa-miR-5586-3p hsa-miR-5588-3p hsa-miR-5698 hsa-miR-584-5p hsa-miR-604 hsa-miR-6079 hsa-miR-6127 hsa-miR-6129 hsa-miR-6130
hsa-miR-6133 hsa-miR-625-5p hsa-miR-627-3p hsa-miR-636 hsa-miR-6515-5p hsa-miR-6716-5p hsa-miR-6731-5p hsa-miR-6733-5p hsa-miR-6738-5p hsa-miR-6739-5p hsa-miR-6743-5p hsa-miR-6760-5p hsa-miR-6766-3p hsa-miR-6780b-5p hsa-miR-6795-3p hsa-miR-6795-5p hsa-miR-6797-5p hsa-miR-6810-5p hsa-miR-6818-5p hsa-miR-6830-3p hsa-miR-6838-5p hsa-miR-6847-5p hsa-miR-6858-5p hsa-miR-6870-5p hsa-miR-6873-5p
hsa-miR-6878-5p hsa-miR-6880-5p hsa-miR-6890-5p hsa-miR-7111-5p hsa-miR-7112-3p hsa-miR-758-5p hsa-miR-761 hsa-miR-765 hsa-miR-7847-3p hsa-miR-7976 hsa-miR-8069 hsa-miR-8071 hsa-miR-8085 hsa-miR-892c-5p hsa-miR-922 hsa-miR-92a-2-5p hsa-miR-96-3p

microRNA set: UBE2V1
